Organism: Rattus norvegicus
Source: Gene Ontology annotations
Aspect: molecular function
Evidence codes: IEA electronic annotation; ISO sequence orthology

Genes annotated directly (3):
- Ambp (alpha-1-microglobulin/bikunin precursor): enables, ISO
- Chadl (chondroadherin-like): enables, IEA; ISO
- Tnxb (tenascin XB): enables, IEA; ISO

GO term: collagen fibril binding
Binding to a collagen fibril.
Identifier: GO:0098633
Parent terms: is a extracellular matrix binding
